Transcription factor: MYRFL (myelin regulatory factor like)
Species: Homo sapiens
Database: ChEA3 tissue library, fibroblast
Content: genes co-expressed with the factor in samples of this tissue

Co-expressed genes (300):
RP11-748L13.7 RP11-748L13.2 TRBV11-3 YY1P2 AC006466.5 RP11-126M14.1 RP11-98P2.1 DOC2GP DGAT2L6 RP11-244K5.6 RP11-479F13.1 USF1P1 FIBP PCMTD1P3 RP11-65B23.3 RP11-19P22.2 GALT SPATA8 FGF23 ATAD3C TPSG1 TMEM215 HTR1F CALM2P2 EIF2S2P2
RP11-179D22.1 HRH3 MTND5P7 CLPSL1 AFG3L2P1 RP11-508N12.3 DMRTC1B VN1R78P RP11-159H20.3 RP11-588H23.5 OR8B1P MTND3P1 KATNBL1P2 OR6V1 GTF3AP5 RP4-743O11.1 RP11-602M11.4 MTND6P13 UCMA KCNA10 NKAIN3 OLFM5P OR14A2 RP11-627K11.3 RIT2
PRM1 MRPS35P3 CCM2L CENATAC RP11-895M11.2 LRRC69 SEMG1 BNIP3P4 RP11-428L21.2 SLC26A7 RP11-212D19.5 QTGAL RP11-114H24.2 PSD2 RP11-382H24.2 IRF2BPL AC016727.3 BNIP3P3 NOL8P1 SYCP2L ASB15 RP11-718B12.5 RP11-44F21.4 CTD-2537I9.19 RP11-83M16.4
RP11-216F5.1 PPP1R1A HMGN5 RP11-308D16.1 FXYD6-FXYD2 ODAD2P1 SPDYE7P OR7E130P ANKRD24 PCP4L1 OR9M1P RBM17P1 RP11-420J11.1 YBX1P2 CEBPZ TCF15 ANKRD34B MC5R THRSP GTF2A1L RP11-579O24.1 SMIM24 RPL23AP31 CNNM2 RPL23AP57
SDHDP1 CRYGEP PGK2 PCGF7P TSGA10IP CWF19L2 EIF2S2P5 ANXA10 MTND2P33 RPS6P12 FXYD1 KRT26 SCG3 CISD3 MAT1A RPL6P8 TAFAZZIN GRIP1 LGI4 CAMKV KCNE2 RPS17P13 HMGN1P30 NFYAP1 L1TD1
RP11-240B13.2 RP11-274E7.1 FGF19 ANKRD18CP TRBVB CYP4F29P RNF39 XGY1 JARID2 CAMK2B CTA-313A17.5 ERICH6B RP11-339B21.8 PTPN6 IGDCC3 SLC44A5 DALRD3 USP44 MAP3K8 MARK2P4 ITSN1 EIF2S2P4 COL6A4P2 TTC23L SHANK2
EMBP1 RP11-640N20.6 MTND5P6 RP11-863K10.4 TRDN MTATP6P25 HHLA1 RP11-356M20.2 TERF1 KDF1 HPCA CCDC59 EIF2S2P3 FLVCR1 NUDT10 YY1P1 LHX4 AC092610.12 DPP10 CRIP3 EFNA5 QTRT1P1 FHDC1 RP11-780M14.1 AP000344.4
AC105052.1 MYCN SLC19A1 BEX5 NKX1-2 NPM1P4 CRYZP2 AASS ESRP2 SLC17A8 RP11-52B19.1 RAB24 XKR6 BOLA2 C19orf81 CBLC KRT18P48 TLL1 RP11-528A10.2 SYNGR2 CRIPTO CCDC172 SBK1 EME1 RPL12P25
RP4-566D2.1 MAPK4 RBM47 MEX3A VASH2 IQGAP2 PSIP1 RP3-406A7.3 CLDN10 PAICSP7 EIF1P4 JADE1 MAL2 SINHCAF RPL12P19 SGK3 ZNF204P IL3RA CXADR TEX10 RPL23AP48 DAZL CGNL1 SEPHS1 KLKB1
SYT6 GLRA2 HESX1 CLN8 USP9YP15 CRABP1 SEMA6A LARP7 CLEC4D CFAP210 LCMT2 SEC14L1P1 ZNF121 RPL39L JPH1 NASP EIF4BP5 LRRN1 SINHCAFP1 ZDHHC19 PRRG3 RP11-54D18.2 MAP7 EAPP SORL1
PRPF40A GLDC NDUFA1 SSU72P1 CYYR1 PCMTD1P2 PLTP ARL2BPP1 SEMA4D DCST2 CXCR5 GAL3ST3 INPP5F NEDD4L RNF5P1 HOOK1 C19orf84 PHYKPL RP11-482L11.1 TET1 POLR3G AC027612.4 FNBP1L HSD11B2 ONECUT2
RP11-69H7.4 VN1R51P RP11-365D9.1 F8 SPTSSB ATP6V1G1P2 KCNG3 RP11-561C5.4 MYEF2 RPL35A PALM3 ESPN CSAG3 LHX6 KLHL23 DNMT3A GRM4 CCDC34 DMRTA1 LIN28A IGF2BP1 SALL3 GCNT2 ABHD12B TDGP1
